Organism: Mus musculus
Source: miEAA, GO Annotations indirect mature

microRNAs (39):
- mmu-miR-5113
- mmu-miR-361-5p
- mmu-miR-19b-3p
- mmu-miR-410-3p
- mmu-miR-3086-5p
- mmu-miR-15a-5p
- mmu-miR-129-5p
- mmu-miR-450b-5p
- mmu-miR-677-5p
- mmu-miR-10a-5p
- mmu-miR-1192
- mmu-miR-344d-3p
- mmu-miR-339-5p
- mmu-miR-30e-5p
- mmu-miR-425-5p
- mmu-miR-10b-5p
- mmu-miR-132-3p
- mmu-miR-182-5p
- mmu-miR-7b-5p
- mmu-miR-495-3p
- mmu-miR-9-5p
- mmu-miR-5098
- mmu-miR-324-3p
- mmu-miR-706
- mmu-let-7b-5p
- mmu-miR-298-5p
- mmu-miR-301b-3p
- mmu-miR-34a-3p
- mmu-miR-296-3p
- mmu-miR-489-3p
- mmu-miR-466b-3p
- mmu-miR-223-3p
- mmu-miR-212-3p
- mmu-miR-1952
- mmu-miR-466p-3p
- mmu-miR-878-3p
- mmu-miR-344e-3p
- mmu-miR-466c-3p
- mmu-miR-297a-5p

microRNA set: mitochondrial transcription (GO:0006390)
